Organism: Xenopus tropicalis
Source: Alliance of Genome Resources disease annotations
Evidence codes: IEA electronic annotation

Associated genes (1):
- apoa4 (apolipoprotein A4): implicated via orthology, IEA based on APOA4 (Hsa)

Disease: autosomal dominant tubulointerstitial kidney disease 6
An autosomal dominant tubulointerstitial kidney disease characterized by the onset of slowly progressive chronic renal failure beginning in mid-to-late adulthood that has material basis in heterozygous mutation in the APOA4 gene on chromosome 11q23.
Identifier: DOID:0061121
Synonyms: ADTKD6; APOA4-related disorder
Parent terms: is a autosomal dominant tubulointerstitial kidney disease
